thrombocytopenia due to platelet alloimmunization
Rattus norvegicus, Rat Genome Database disease ontology annotations

Identifier: DOID:1587
Synonyms: auto-immune thrombocytopenia; immune thrombocytopenia; thrombocytopenia due to immune destruction
Parent terms: is a thrombocytopenia
Child terms with annotated genes: Neonatal Alloimmune Thrombocytopenia (3)
Evidence codes: ISO sequence orthology

Genes annotated directly (2):
- Socs1 (suppressor of cytokine signaling 1): ISO from ClinVar PMID:25741868
- Fcgr3a (Fc gamma receptor 3A): treatment, ISO PMID:22775462

Further genes annotated to more specific terms (3):
Itga2, Itga2b, Itgb3
